Organism: Homo sapiens
Source: Alliance of Genome Resources disease annotations
Evidence codes: IAGP association of genotype and phenotype

Associated genes (1):
- GLMN (glomulin): implicated, IAGP

Disease: glomangioma
A benign perivascular tumor that is a morphologic variant of the glomus tumor characterized by the presence of dilated veins, surrounded by small clusters of glomus cells. Glomangiomas are most often present in patients with multiple lesions.
Identifier: DOID:2436
Synonyms: Glomus Tumors, Multiple; Glomus Vagale Tumors; Glomuvenous Malformation; Glomuvenous malformations; GVM; multiple glomangiomas
Parent terms: is a autosomal dominant disease; is a glomus tumor; is a benign perivascular tumor
